# utilization of nitrogen source: decreased (citrulline)

Organism: Candida albicans SC5314
Source: Candida Genome Database phenotype annotations

Genes whose perturbation gives this phenotype (1):
- CSH3 (Csh3p): null, homozygous diploid, classical genetics PMID:14756779; null, heterozygous diploid, classical genetics, phenotype is intermediate between that of wild type and the homozygous null mutant PMID:14756779

Parent terms: is a utilization of nitrogen source: decreased
